Organism: Homo sapiens
Source: miEAA, miRWalk GO mature

microRNAs (1):
- hsa-miR-26b-5p

microRNA set: GO0042520 positive regulation of tyrosine phosphorylation of stat4 protein
